Organism: Homo sapiens
Source: Enrichr library Rummagene transcription factors
Set type: gene sets mined from supplementary tables of open-access papers
Resource: https://rummagene.com/

Genes (29):
AGAP1, APOL1, APOL2, APOL3, APOL4, ARHGEF10, BLMH, CCL7, CLEC7A, FRMD4B, HDX, ITPRIPL1, KDM5B, KRT32, L3HYPDH, LAIR1, LAIR2, NCKAP1L, PDCD1LG2, PPP3R1, PREX1, R3HDM1, RGS2, SLC16A1, SOCS5,
STK17B, SYNJ2, TNFSF11, TXNDC12

Gene list: PMC10363146-41598 2023 38681 MOESM1 ESM.pdf-328-ELK4 ELK4
Study: PMC10363146
